# Choroid plexus carcinoma

Organism: Homo sapiens
Source: Enrichr library Rare Diseases GeneRIF ARCHS4 Predictions
Set type: genes associated with a disease
Resource: https://www.ncbi.nlm.nih.gov/gene/about-generif

Genes (200):
ABL1, ACIN1, ADAM33, ADAMTS2, ADGRA2, AEBP1, AKT1, ANAPC2, ANGPTL2, ANXA11, ANXA6, ARHGAP4, ARHGAP45, ARHGEF1, ARHGEF2, ATP8B2, ATXN2L, BGN, C1R, C1S, CABIN1, CAD, CAPN15, CAPZB, CARMIL2,
CCDC71, CCDC80, CCND3, CD248, CDC25B, CDH11, CDKN2C, CEMIP, CHPF2, CIZ1, CNN2, CNOT3, COL12A1, COL15A1, COL16A1, COL1A1, COL3A1, COL5A1, COL6A1, COL6A2, COL6A3, CORO1A, CPSF7, CPZ, CREB3L1,
CRTAP, CSK, CSNK1G2, CTDNEP1, CTDSP1, CTDSP2, DCAF15, DDR2, DDX54, DNM2, EFEMP2, EHD2, EMILIN1, EML3, FBLN1, FBLN2, FBLN5, FBN1, FSTL1, GANAB, GAS6, GATAD2A, GIGYF1, GNAI2, GNB2,
GRK2, GRK6, HCFC1, HDAC1, HDAC7, HNRNPF, HNRNPL, HNRNPUL1, IGFBP4, ILF3, INO80E, ISLR, ITGBL1, KANK2, KIF22, LAMA4, LAMB2, LAMC1, LASP1, LDB1, LMF2, LOX, LOXL1, LRCH4, LRP1,
LRP10, LRRC32, LTBP2, MARVELD1, MAZ, MCM2, MCM5, MCM7, MFGE8, MMP2, MRC2, MRGPRF, MXRA5, MXRA8, MYBL2, MYL9, NBEAL2, NCAPD2, NCLN, NDOR1, NFATC4, NID1, NID2, NUP210, OSR2,
PACS1, PAMR1, PBX2, PCBP1, PCOLCE, PDLIM7, PHF19, PIEZO1, PODN, POLD1, PPP6R1, PRKCSH, PRPF19, PRR12, PRRX1, PRRX2, PTBP1, PTK7, RARG, RAVER1, RCC2, RCN3, RECK, RPA1, RPL10,
RPL27, RPL28, RPL29, RUSF1, SART1, SCARF2, SEC61A1, SEPTIN9, SERPINH1, SF1, SF3A2, SHKBP1, SHMT2, SLC1A5, SLC25A6, SLIT3, SMARCD2, SND1, SNRPA, SRCAP, SRM, SRRT, SSC5D, STAT6, SVEP1,
SYDE1, SZRD1, TACC3, TBC1D2B, TCF19, TCF3, TFE3, TGFB1, TLN1, TMEM109, TMEM119, TMEM250, TRAM2, TRIM28, TRIP6, TWIST2, TYK2, U2AF2, UBTF, UPF1, VASN, WDR1, WDTC1, ZNF865, ZYX
